Organism: Homo sapiens
Source: GTRD 20.06 (part 2 of 13)
Method: at least one ChIP-seq meta-cluster of the factor in the promoter, -1000 to +100 bp from the transcription start site

Bound genes, continued:
AC129492.2, AC129507.3, AC129510.1, AC130324.1, AC130343.2, AC130371.1, AC130404.1, AC130456.4, AC130650.2, AC130710.1, AC130895.1, AC131009.2, AC131210.1, AC131211.1, AC131212.1, AC131235.3, AC131238.1, AC131254.2, AC131391.1, AC131934.1, AC131956.1, AC131956.2, AC131971.1, AC132807.1, AC132872.1,
AC132872.2, AC132872.3, AC132938.1, AC133065.1, AC133106.1, AC133485.3, AC133539.1, AC133550.3, AC133552.5, AC133644.2, AC133919.1, AC133919.2, AC134043.2, AC134312.1, AC134312.2, AC134312.3, AC134312.4, AC134312.6, AC134349.1, AC134508.1, AC134682.1, AC134772.1, AC135012.1, AC135048.2, AC135048.3,
AC135050.3, AC135050.4, AC135050.5, AC135166.1, AC135178.4, AC135178.6, AC135279.4, AC135371.1, AC135388.1, AC135457.1, AC135782.2, AC135782.3, AC135895.1, AC136475.2, AC136475.3, AC136475.4, AC136475.5, AC136475.7, AC136618.1, AC136628.1, AC136698.1, AC136777.1, AC137579.1, AC137590.2, AC137630.2,
AC137630.3, AC137735.1, AC137834.2, AC137936.1, AC138057.1, AC138123.1, AC138207.1, AC138207.4, AC138331.1, AC138393.3, AC138466.1, AC138466.3, AC138512.1, AC138811.1, AC138904.3, AC138932.2, AC138932.5, AC138956.2, AC139149.1, AC139493.2, AC139530.1, AC139718.2, AC139795.2, AC139887.1, AC140118.1,
AC140725.1, AC142086.1, AC142472.1, AC144450.1, AC144831.1, AC144836.1, AC145124.1, AC145207.1, AC145207.2, AC145207.7, AC145285.2, AC145285.3, AC145285.6, AC145350.4, AC145423.2, AC145423.3, AC145625.1, AC147067.1, AC147067.2, AC147651.3, AC148476.1, AC148477.2, AC211433.2, AC211476.2, AC217774.2,
AC231533.1, AC233280.1, AC233309.1, AC233701.1, AC233702.7, AC233702.9, AC233992.1, AC233992.3, AC234778.2, AC239799.1, AC239800.2, AC239868.3, AC241644.3, AC242426.2, AC242426.3, AC242842.1, AC242988.1, AC243547.2, AC243571.2, AC243585.1, AC243585.2, AC243654.3, AC243773.1, AC243773.2, AC243829.1,
AC243829.2, AC243830.2, AC243960.1, AC243960.3, AC243965.2, AC243967.3, AC244034.2, AC244035.2, AC244090.3, AC244093.3, AC244250.1, AC244453.1, AC244453.2, AC244517.9, AC245014.1, AC245014.3, AC245041.2, AC245052.1, AC245060.5, AC245060.6, AC245140.2, AC245884.1, AC245884.8, AC246680.1, AC246785.3,
AC246787.2, AC254629.1, AC254633.1, ACAA1, ACAA2, ACACA, ACACB, ACAD10, ACAD11, ACAD8, ACAD9, ACADL, ACADM, ACADS, ACADSB, ACADVL, ACAN, ACAP1, ACAP2, ACAP3, ACAT1, ACAT2, ACBD3, ACBD4, ACBD5,
ACBD7, ACCS, ACCSL, ACD, ACE, ACE2, ACE2-DT, ACER1, ACER2, ACER3, ACHE, ACIN1, ACKR1, ACKR2, ACKR4, ACKR5, ACLY, ACO1, ACO2, ACOD1, ACOT1, ACOT11, ACOT12, ACOT13, ACOT2,
ACOT4, ACOT6, ACOT7, ACOT8, ACOT9, ACOX1, ACOX2, ACOX3, ACOXL, ACP1, ACP2, ACP3, ACP5, ACP6, ACP7, ACRBP, ACRP1, ACRV1, ACSBG1, ACSBG2, ACSF2, ACSF3, ACSL1, ACSL3, ACSL4,
ACSL5, ACSL6, ACSL6-AS1, ACSM1, ACSM2B, ACSM3, ACSM4, ACSM5, ACSM6, ACSS1, ACSS2, ACSS3, ACTA1, ACTA2, ACTA2-AS1, ACTB, ACTBL2, ACTE1P, ACTG1, ACTG1P14, ACTG1P15, ACTG1P16, ACTG1P19, ACTG1P25, ACTG2,
ACTL10, ACTL11P, ACTL6A, ACTL6B, ACTL7B, ACTL8, ACTMAP, ACTN1, ACTN1-DT, ACTN2, ACTN3, ACTN4, ACTR10, ACTR1A, ACTR1B, ACTR2, ACTR3, ACTR3-AS1, ACTR3B, ACTR3C, ACTR5, ACTR6, ACTR8, ACTRT3, ACVR1,
ACVR1B, ACVR1C, ACVR2A, ACVR2B, ACVR2B-AS1, ACVRL1, ACY1, ACY3, ACYP1, ACYP2, AD000671.3, ADA, ADA2, ADAD1P2, ADAD2, ADAD2-AS1, ADAM10, ADAM11, ADAM12, ADAM15, ADAM17, ADAM18, ADAM19, ADAM20P1, ADAM22,
ADAM23, ADAM28, ADAM29, ADAM32, ADAM33, ADAM8, ADAM9, ADAMDEC1, ADAMTS1, ADAMTS10, ADAMTS12, ADAMTS14, ADAMTS15, ADAMTS16, ADAMTS16-DT, ADAMTS17, ADAMTS18, ADAMTS19, ADAMTS2, ADAMTS20, ADAMTS3, ADAMTS4, ADAMTS5, ADAMTS6, ADAMTS7,
ADAMTS7P1, ADAMTS7P3, ADAMTS7P4, ADAMTS9, ADAMTS9-AS1, ADAMTS9-AS2, ADAMTSL1, ADAMTSL2, ADAMTSL3, ADAMTSL4, ADAMTSL4-AS2, ADAMTSL5, ADAP1, ADAP2, ADAR, ADARB1, ADARB2, ADARB2-AS1, ADAT1, ADAT2, ADAT3, ADCK1, ADCK2, ADCK5, ADCY1,
ADCY10, ADCY10P1, ADCY3, ADCY4, ADCY5, ADCY6, ADCY6-DT, ADCY7, ADCY8, ADCY9, ADCYAP1, ADCYAP1R1, ADD1, ADD2, ADD3, ADD3-AS1, ADGB, ADGB-DT, ADGRA1, ADGRA2, ADGRA3, ADGRA3P1, ADGRB1, ADGRB2, ADGRB3,
ADGRD1, ADGRD2, ADGRE1, ADGRE2, ADGRE3, ADGRE5, ADGRF1, ADGRF3, ADGRF4, ADGRF5, ADGRF5P1, ADGRG1, ADGRG3, ADGRG5, ADGRG6, ADGRG7, ADGRL1, ADGRL1-AS1, ADGRL2, ADGRL3, ADGRL4, ADGRV1, ADH4, ADH5, ADH6,
ADH7, ADHFE1, ADI1, ADIG, ADIPOQ, ADIPOR1, ADIPOR2, ADIRF, ADISSP, ADK, ADM, ADM2, ADM5, ADNP, ADNP-AS1, ADNP2, ADO, ADORA1, ADORA2A, ADORA2A-AS1, ADORA2B, ADORA3, ADPGK, ADPGK-AS1, ADPRH,
ADPRHL1, ADPRM, ADPRS, ADRA1A, ADRA1B, ADRA1D, ADRA2A, ADRA2B, ADRA2C, ADRB1, ADRB2, ADRB3, ADRM1, ADSL, ADSS1, ADSS2, ADTRP, AEBP1, AEBP2, AEN, AF015720.1, AF064860.1, AF067845.5, AF106564.1, AF107885.2,
AF111167.1, AF111169.2, AF111169.3, AF121898.1, AF124730.1, AF127577.3, AF127936.1, AF129075.2, AF129408.1, AF131215.2, AF131216.4, AF181450.1, AF212831.1, AF213884.3, AF230666.1, AF233439.2, AF240627.1, AF241728.1, AF279873.3, AF287957.1, AFAP1, AFAP1L1, AFAP1L2, AFDN, AFF1,
AFF2, AFF3, AFF4, AFF4-DT, AFG1L, AFG2A, AFG2B, AFG3L1P, AFG3L2, AFMID, AFP, AFTPH, AGA, AGA-DT, AGAP1, AGAP1-IT1, AGAP11, AGAP2, AGAP2-AS1, AGAP3, AGAP4, AGAP6, AGBL1-AS1, AGBL2, AGBL3,
AGBL4, AGBL4-AS1, AGBL5, AGBL5-AS1, AGER, AGFG1, AGFG2, AGGF1, AGK, AGK-DT, AGL, AGMAT, AGMO, AGO1, AGO2, AGO3, AGO4, AGPAT1, AGPAT2, AGPAT3, AGPAT4, AGPAT4-IT1, AGPAT5, AGPS, AGPS-DT,
AGR2, AGR3, AGRN, AGT, AGTPBP1, AGTR1, AGTRAP, AGXT, AGXT2, AHCTF1, AHCY, AHCYL1, AHCYL2, AHCYP7, AHDC1, AHI1, AHI1-DT, AHNAK, AHNAK2, AHR, AHRR, AHSA1, AHSA2P, AHSP, AIDA,
AIF1, AIF1L, AIFM1, AIFM2, AIFM3, AIG1, AIG1P1, AIM2, AIMP1, AIMP2, AIP, AIPL1, AIRE, AIRIM, AIRN, AJ003147.1, AJ003147.2, AJ009632.1, AJ009632.2, AJ011931.1, AJ239322.2, AJ239328.1, AJAP1, AJM1, AJUBA,
AK1, AK2, AK3, AK3P3, AK4, AK5, AK6, AK6P2, AK7, AK8, AK9, AKAIN1, AKAP1, AKAP1-DT, AKAP10, AKAP11, AKAP12, AKAP13, AKAP17A, AKAP19, AKAP2, AKAP3, AKAP5, AKAP6, AKAP7,
AKAP8, AKAP8L, AKAP9, AKIP1, AKIRIN1, AKIRIN2, AKNA, AKNAD1, AKR1A1, AKR1B1, AKR1B10, AKR1B10P2, AKR1B15, AKR1C1, AKR1C2, AKR1C3, AKR1D1, AKR1E2, AKR7A2, AKT1, AKT1S1, AKT2, AKT3, AKTIP, AL008635.1,
AL008636.1, AL008638.1, AL008638.5, AL008638.6, AL008718.2, AL008721.2, AL008726.1, AL008729.2, AL008733.1, AL009181.1, AL020994.1, AL020994.3, AL020996.1, AL020997.2, AL021026.1, AL021391.1, AL021408.1, AL021578.1, AL021707.8, AL021807.1, AL021878.2, AL022067.1, AL022157.1, AL022310.1, AL022313.2,
AL022313.4, AL022315.1, AL022318.1, AL022322.1, AL022323.2, AL022323.4, AL022324.3, AL022328.1, AL022328.3, AL022329.2, AL022724.2, AL023284.4, AL023581.1, AL023693.1, AL023803.3, AL023806.1, AL023806.2, AL023881.1, AL024474.2, AL031008.1, AL031056.1, AL031123.2, AL031274.1, AL031275.1, AL031432.3,
AL031587.2, AL031587.4, AL031595.3, AL031600.2, AL031663.3, AL031665.2, AL031666.3, AL031668.1, AL031670.1, AL031674.1, AL031710.2, AL031714.1, AL031733.2, AL031767.1, AL031768.1, AL031772.1, AL031773.1, AL031775.1, AL031775.2, AL031848.1, AL031848.2, AL033381.1, AL033381.2, AL033384.1, AL033504.1,
AL033528.2, AL034349.1, AL034374.1, AL034376.2, AL034397.2, AL034428.1, AL034546.1, AL034548.1, AL034550.1, AL035045.1, AL035078.3, AL035404.2, AL035420.2, AL035420.3, AL035425.2, AL035425.3, AL035427.1, AL035458.2, AL035541.1, AL035658.1, AL035691.1, AL035701.1, AL049536.1, AL049552.1, AL049569.1,
AL049594.1, AL049597.2, AL049612.1, AL049629.1, AL049648.1, AL049651.2, AL049775.2, AL049775.3, AL049780.2, AL049794.2, AL049796.1, AL049812.2, AL049833.1, AL049836.2, AL049840.4, AL049869.2, AL049870.3, AL049874.3, AL050327.1, AL050331.2, AL050338.1, AL050343.2, AL050344.1, AL050402.1, AL050403.2,
AL078581.3, AL078587.1, AL078590.1, AL078599.2, AL078605.1, AL078612.1, AL078645.1, AL079307.2, AL079343.1, AL080251.1, AL080276.2, AL080313.1, AL080317.1, AL096677.2, AL096814.1, AL096828.2, AL096869.3, AL109614.1, AL109659.2, AL109741.3, AL109811.1, AL109811.4, AL109923.1, AL109930.1, AL109945.1,
AL109976.1, AL110115.2, AL110292.1, AL110504.1, AL110505.1, AL117332.1, AL117335.1, AL117341.1, AL117378.1, AL117378.2, AL117379.1, AL117382.2, AL118508.2, AL118522.1, AL118556.1, AL118558.3, AL121578.3, AL121583.1, AL121612.1, AL121672.1, AL121672.3, AL121757.3, AL121759.1, AL121759.2, AL121760.1,
AL121761.1, AL121768.1, AL121772.2, AL121790.1, AL121790.2, AL121796.1, AL121809.2, AL121820.2, AL121829.2, AL121845.4, AL121885.1, AL121885.3, AL121890.3, AL121890.4, AL121890.5, AL121892.1, AL121894.2, AL121904.1, AL121906.1, AL121917.2, AL121929.1, AL121929.2, AL121944.1, AL121970.1, AL121985.1,
AL121987.1, AL121988.1, AL121992.2, AL121992.3, AL122008.1, AL122010.1, AL122017.1, AL122023.1, AL122034.1, AL122035.2, AL122125.1, AL132642.1, AL132655.3, AL132711.1, AL132712.1, AL132765.2, AL132801.1, AL132857.1, AL132875.2, AL133163.2, AL133215.3, AL133240.1, AL133260.2, AL133268.2, AL133268.3,
AL133279.2, AL133297.1, AL133304.1, AL133304.2, AL133304.3, AL133329.1, AL133330.1, AL133342.1, AL133343.1, AL133346.1, AL133353.1, AL133370.1, AL133387.1, AL133396.2, AL133410.1, AL133410.2, AL133445.2, AL133467.2, AL133481.1, AL133481.3, AL133499.1, AL133520.1, AL133551.1, AL135746.1, AL135786.2,
AL135787.1, AL135818.1, AL135818.2, AL135878.1, AL135902.2, AL135905.1, AL135910.1, AL135923.1, AL135936.1, AL135960.1, AL135999.3, AL136090.1, AL136115.1, AL136115.2, AL136131.2, AL136131.3, AL136164.4, AL136172.1, AL136181.1, AL136295.2, AL136295.7, AL136298.1, AL136301.1, AL136307.1, AL136309.4,
AL136360.2, AL136361.1, AL136368.1, AL136369.2, AL136376.1, AL136982.3, AL136982.7, AL136985.2, AL136987.1, AL137009.1, AL137024.1, AL137027.1, AL137060.3, AL137071.1, AL137078.2, AL137224.1, AL137230.1, AL137784.2, AL137796.1, AL137802.2, AL137856.1, AL138686.1, AL138690.1, AL138731.1, AL138733.2,
AL138760.1, AL138762.1, AL138767.1, AL138767.2, AL138812.1, AL138831.1, AL138831.2, AL138885.2, AL138895.1, AL138899.1, AL138900.2, AL138962.1, AL138963.1, AL138963.4, AL138966.2, AL138995.1, AL139022.2, AL139023.1, AL139035.1, AL139099.1, AL139099.2, AL139099.4, AL139118.1, AL139120.1, AL139124.1,
AL139130.1, AL139142.1, AL139193.1, AL139246.1, AL139246.4, AL139246.5, AL139280.1, AL139286.2, AL139288.1, AL139383.1, AL139384.2, AL139412.1, AL139420.2, AL139424.1, AL139807.1, AL157373.2, AL157392.3, AL157392.5, AL157394.1, AL157400.3, AL157400.4, AL157400.5, AL157413.1, AL157414.1, AL157762.1,
AL157786.1, AL157813.1, AL157817.1, AL157832.1, AL157888.1, AL157904.1, AL157932.1, AL157937.1, AL157944.1, AL158042.1, AL158055.1, AL158071.4, AL158147.1, AL158151.3, AL158151.4, AL158152.2, AL158207.2, AL158211.1, AL158211.2, AL158211.3, AL158211.4, AL158801.3, AL158817.1, AL158832.1, AL158835.2,
AL158847.1, AL159169.3, AL160004.1, AL160006.1, AL160035.1, AL160262.1, AL160271.2, AL160286.3, AL160290.1, AL160291.1, AL160313.1, AL160408.2, AL160408.3, AL160408.4, AL160408.5, AL160411.1, AL161421.1, AL161638.1, AL161638.2, AL161640.1, AL161645.1, AL161668.1, AL161668.4, AL161669.1, AL161669.3,
AL161725.2, AL161729.1, AL161729.2, AL161734.1, AL161747.2, AL161756.1, AL161757.2, AL161757.3, AL161757.5, AL161772.1, AL161785.2, AL161785.3, AL161908.2, AL161937.1, AL161938.1, AL162151.1, AL162171.1, AL162171.3, AL162231.2, AL162253.1, AL162258.2, AL162274.1, AL162311.3, AL162385.2, AL162386.2,
AL162390.1, AL162394.1, AL162399.1, AL162400.1, AL162412.1, AL162424.1, AL162430.2, AL162497.1, AL162582.1, AL162591.2, AL162595.2, AL162713.1, AL162724.1, AL162726.1, AL162727.1, AL163192.1, AL163953.1, AL163973.3, AL163974.1, AL352977.2, AL352979.2, AL352984.1, AL353052.2, AL353150.1, AL353152.1,
AL353581.1, AL353597.1, AL353600.1, AL353604.1, AL353608.1, AL353622.2, AL353651.1, AL353658.2, AL353708.1, AL353708.3, AL353732.1, AL353740.1, AL353747.2, AL353771.1, AL353801.1, AL353801.2, AL353801.3, AL353803.2, AL353803.4, AL353803.5, AL353811.1, AL353813.1, AL354707.1, AL354726.1, AL354733.2,
AL354811.1, AL354813.1, AL354824.1, AL354836.1, AL354861.3, AL354892.1, AL354892.2, AL354893.2, AL354919.1, AL354919.2, AL354950.1, AL354956.1, AL354977.1, AL354984.2, AL355001.2, AL355075.3, AL355075.4, AL355076.2, AL355097.1, AL355112.1, AL355297.2, AL355297.3, AL355300.1, AL355303.1, AL355306.2,
AL355310.1, AL355312.2, AL355336.1, AL355472.2, AL355472.3, AL355482.1, AL355483.1, AL355483.2, AL355490.2, AL355526.1, AL355537.1, AL355581.1, AL355596.1, AL355607.1, AL355802.3, AL355803.1, AL355810.1, AL355816.1, AL355816.2, AL355870.1, AL355974.1, AL355994.3, AL356017.1, AL356019.1, AL356019.2,
AL356055.1, AL356108.1, AL356289.1, AL356309.1, AL356309.2, AL356310.1, AL356311.1, AL356364.1, AL356414.1, AL356421.2, AL356441.1, AL356481.2, AL356488.2, AL356489.1, AL356580.1, AL356652.1, AL356740.3, AL356859.1, AL357033.1, AL357033.3, AL357054.3, AL357054.4, AL357078.1, AL357127.1, AL357140.2,
AL357172.1, AL357314.1, AL357500.1, AL357518.1, AL357552.2, AL357558.1, AL357673.2, AL357874.2, AL357936.1, AL358072.1, AL358333.3, AL358334.1, AL358334.3, AL358472.3, AL358472.4, AL358473.1, AL358613.2, AL358781.1, AL358790.1, AL358876.2, AL358933.1, AL359081.1, AL359182.1, AL359232.1, AL359237.1,
AL359258.2, AL359317.1, AL359397.1, AL359532.1, AL359551.1, AL359636.1, AL359706.1, AL359710.1, AL359711.2, AL359715.2, AL359752.1, AL359764.1, AL359878.1, AL359880.1, AL359881.2, AL359915.1, AL359962.1, AL359979.1, AL360012.1, AL360091.1, AL360181.1, AL360182.2, AL360219.1, AL360267.1, AL360268.1,
AL360268.2, AL360270.3, AL360295.1, AL365181.1, AL365181.4, AL365184.1, AL365203.2, AL365205.4, AL365258.1, AL365295.1, AL365318.1, AL365356.3, AL365356.4, AL365434.1, AL365436.2, AL390066.1, AL390195.1, AL390254.1, AL390294.1, AL390719.2, AL390728.5, AL390778.2, AL390786.1, AL390816.1, AL390816.2,
AL390835.1, AL390860.1, AL390866.1, AL391001.1, AL391069.3, AL391095.1, AL391095.3, AL391097.2, AL391261.4, AL391262.1, AL391335.1, AL391336.1, AL391497.1, AL391704.2, AL391834.1, AL391834.2, AL391863.2, AL392023.1, AL392046.1, AL392083.1, AL392086.1, AL392089.1, AL392172.1, AL442067.1, AL442128.2,
AL442638.1, AL445074.1, AL445123.1, AL445190.1, AL445193.2, AL445218.1, AL445237.1, AL445248.1, AL445288.1, AL445307.1, AL445309.1, AL445430.2, AL445471.2, AL445490.1, AL445645.1, AL445647.1, AL445649.1, AL445685.1, AL449266.1, AL449423.1, AL450003.1, AL450263.1, AL450267.1, AL450313.1, AL450344.3,
AL450345.1, AL450468.1, AL450468.2, AL450469.1, AL450992.1, AL451007.2, AL451042.1, AL451069.2, AL451070.1, AL451085.1, AL451137.2, AL499627.1, AL499627.2, AL512274.1, AL512288.1, AL512306.3, AL512357.1, AL512380.2, AL512408.1, AL512488.1, AL512506.1, AL512598.1, AL512604.3, AL512625.2, AL513122.2,
AL513211.1, AL513304.1, AL513314.1, AL513314.2, AL513320.1, AL513321.2, AL513324.1, AL513327.1, AL513412.1, AL513478.2, AL513523.3, AL513523.4, AL513534.2, AL513542.1, AL583722.1, AL583722.2, AL583722.4, AL583805.2, AL583810.3, AL583839.1, AL583852.1, AL589739.1, AL589843.1, AL589923.1, AL589935.1,
AL589990.1, AL590068.1, AL590133.1, AL590302.1, AL590483.1, AL590483.2, AL590644.1, AL590666.1, AL590666.3, AL590705.1, AL590714.1, AL590730.1, AL590787.1, AL590822.1, AL590867.1, AL591030.1, AL591167.1, AL591212.1, AL591222.1, AL591503.1, AL591686.1, AL591742.2, AL591845.1, AL591848.3, AL591926.5,
AL592071.1, AL592114.3, AL592146.1, AL592148.3, AL592164.1, AL592166.1, AL592211.1, AL592295.4, AL592301.1, AL592402.1, AL592430.1, AL592430.2, AL592431.1, AL592431.2, AL592466.1, AL592494.2, AL596087.3, AL596094.1, AL596188.1, AL596244.1, AL596442.2, AL603756.1, AL603840.1, AL606468.1, AL606491.1,
AL606537.1, AL606970.1, AL627171.1, AL627230.2, AL627230.4, AL627230.5, AL645465.1, AL645608.1, AL645608.2, AL645608.7, AL645608.8, AL645924.1, AL645939.4, AL645941.1, AL645941.3, AL646090.1, AL662791.1, AL662844.3, AL662844.4, AL662884.1, AL663074.1, AL669970.2, AL669970.3, AL672277.1, AL683813.1,
AL683887.1, AL691403.2, AL691432.2, AL691482.3, AL713965.1, AL731566.3, AL731575.1, AL731577.1, AL731577.2, AL732292.2, AL732314.4, AL732314.6, AL732437.1, AL772202.1, AL772337.2, AL807740.1, AL807752.2, AL807752.3, AL807757.2, AL844908.2, AL928654.2, ALAD, ALAS1, ALB, ALCAM,
ALDH16A1, ALDH18A1, ALDH1A1, ALDH1A2, ALDH1A3, ALDH1A3-AS1, ALDH1B1, ALDH1L1, ALDH1L2, ALDH2, ALDH3A1, ALDH3A2, ALDH3B1, ALDH3B2, ALDH4A1, ALDH5A1, ALDH6A1, ALDH7A1, ALDH8A1, ALDH9A1, ALDOA, ALDOC, ALG1, ALG10, ALG10B,
ALG11, ALG12, ALG13, ALG14, ALG1L10P, ALG1L1P, ALG1L2, ALG1L5P, ALG1L9P, ALG2, ALG3, ALG5, ALG6, ALG8, ALG9, ALK, ALKAL1, ALKAL2, ALKBH1, ALKBH2, ALKBH3, ALKBH3-AS1, ALKBH4, ALKBH5, ALKBH6,
ALKBH7, ALKBH8, ALLC, ALMS1, ALOX12, ALOX12B, ALOX12P2, ALOX15, ALOX15P2, ALOX5, ALOX5AP, ALOXE3, ALPK1, ALPK2, ALPL, ALPP, ALS2, ALS2CL, ALX3, ALX4, ALYREF, AMACR, AMANZI, AMBP, AMBRA1,
AMD1, AMDHD1, AMDHD2, AMER1, AMER3, AMFR, AMH, AMHR2, AMIGO1, AMIGO2, AMIGO3, AMMECR1, AMMECR1L, AMN, AMN1, AMN1-AS1, AMOT, AMOTL1, AMOTL2, AMPD1, AMPD2, AMPD3, AMPH, AMT, AMTN,
AMZ1, AMZ2, AMZ2P1, ANAPC1, ANAPC10, ANAPC11, ANAPC13, ANAPC15, ANAPC15P2, ANAPC16, ANAPC2, ANAPC4, ANAPC5, ANAPC7, ANG, ANGEL1, ANGEL2, ANGPT1, ANGPT2, ANGPTL1, ANGPTL2, ANGPTL3, ANGPTL4, ANGPTL6, ANGPTL7,
ANGPTL8, ANK1, ANK2, ANK2-AS1, ANK3, ANKAR, ANKDD1A, ANKDD1B, ANKEF1, ANKFN1, ANKFY1, ANKH, ANKHD1, ANKHD1-DT, ANKHD1-EIF4EBP3, ANKIB1, ANKK1, ANKLE1, ANKLE2, ANKMY1, ANKMY2, ANKRA2, ANKRD1, ANKRD10, ANKRD11,
ANKRD11-AS2, ANKRD11-AS3, ANKRD11-DT, ANKRD12, ANKRD13A, ANKRD13B, ANKRD13C, ANKRD13C-DT, ANKRD13D, ANKRD16, ANKRD17, ANKRD17-DT, ANKRD18B, ANKRD18EP, ANKRD19P, ANKRD2, ANKRD20A1, ANKRD20A11P, ANKRD20A18P, ANKRD20A3P, ANKRD20A5P, ANKRD20A8P, ANKRD22, ANKRD23, ANKRD24,
ANKRD26, ANKRD26P3, ANKRD27, ANKRD28, ANKRD29, ANKRD30B, ANKRD30BL, ANKRD31, ANKRD33, ANKRD33B, ANKRD33BP1, ANKRD34A, ANKRD34B, ANKRD34C, ANKRD34C-AS1, ANKRD35, ANKRD36, ANKRD36B, ANKRD36BP1, ANKRD36BP2, ANKRD36C, ANKRD37, ANKRD39, ANKRD40, ANKRD40CL,
ANKRD42, ANKRD42-DT, ANKRD44, ANKRD45, ANKRD46, ANKRD49, ANKRD50, ANKRD52, ANKRD53, ANKRD54, ANKRD55, ANKRD55-AS1, ANKRD6, ANKRD60, ANKRD62, ANKRD62P1, ANKRD63, ANKRD65, ANKRD66, ANKRD7, ANKRD9, ANKS1A, ANKS1B, ANKS3, ANKS6,
ANKUB1, ANKZF1, ANLN, ANO1, ANO10, ANO2, ANO3, ANO4, ANO6, ANO7, ANO8, ANO9, ANOS1, ANP32A, ANP32AP1, ANP32B, ANP32E, ANPEP, ANTKMT, ANTXR1, ANTXR2, ANTXRL, ANXA1, ANXA11, ANXA13,
ANXA2, ANXA2R, ANXA2R-AS1, ANXA3, ANXA4, ANXA5, ANXA6, ANXA7, ANXA8, ANXA8L1, ANXA9, AOAH, AOAH-IT1, AOC1, AOC2, AOC4P, AOPEP, AOX1, AOX2P, AP000146.1, AP000233.1, AP000255.1, AP000265.1, AP000282.1, AP000317.1,
AP000345.2, AP000347.2, AP000350.5, AP000355.1, AP000424.2, AP000426.1, AP000432.1, AP000462.1, AP000474.1, AP000477.1, AP000487.2, AP000547.3, AP000640.1, AP000692.2, AP000697.1, AP000721.2, AP000753.1, AP000757.2, AP000769.2, AP000777.1, AP000777.2, AP000781.1, AP000785.1, AP000786.1, AP000808.1,
AP000821.1, AP000864.1, AP000879.2, AP000892.1, AP000894.3, AP000894.4, AP000911.1, AP000915.2, AP000919.4, AP000936.1, AP000942.2, AP000943.1, AP000944.1, AP000997.3, AP001005.3, AP001021.3, AP001025.1, AP001033.2, AP001043.1, AP001046.1, AP001062.1, AP001062.2, AP001062.3, AP001063.1, AP001099.1,
AP001107.2, AP001107.3, AP001107.5, AP001157.1, AP001160.2, AP001160.3, AP001172.1, AP001172.2, AP001178.1, AP001178.2, AP001178.3, AP001180.2, AP001189.3, AP001189.4, AP001189.5, AP001208.1, AP001266.2, AP001267.1, AP001267.2, AP001267.4, AP001269.4, AP001271.1, AP001318.1, AP001363.1, AP001363.2,
AP001372.1, AP001412.1, AP001429.1, AP001432.1, AP001437.1, AP001439.1, AP001453.1, AP001453.2, AP001469.3, AP001486.2, AP001496.1, AP001496.2, AP001596.1, AP001619.1, AP001619.2, AP001625.2, AP001628.2, AP001775.2, AP001893.3, AP001922.6, AP001970.1, AP001972.1, AP001972.2, AP001972.4, AP001999.1,
AP002008.1, AP002358.1, AP002360.2, AP002360.3, AP002383.2, AP002433.1, AP002439.1, AP002478.2, AP002505.1, AP002761.2, AP002761.4, AP002770.1, AP002802.1, AP002807.1, AP002815.1, AP002840.2, AP002856.2, AP002856.3, AP002892.2, AP002893.1, AP003031.1, AP003049.2, AP003059.1, AP003059.2, AP003064.1,
AP003064.2, AP003068.1, AP003068.3, AP003071.1, AP003086.1, AP003119.1, AP003119.3, AP003123.1, AP003170.3, AP003174.1, AP003306.2, AP003354.2, AP003385.3, AP003392.4, AP003393.1, AP003396.3, AP003400.1, AP003419.2, AP003419.3, AP003469.3, AP003472.2, AP003476.1, AP003498.1, AP003500.1, AP003550.1,
AP003555.1, AP003555.2, AP003680.1, AP003717.1, AP003774.1, AP003900.1, AP004609.1, AP004609.3, AP005057.1, AP005120.1, AP005131.2, AP005131.3, AP005137.2, AP005202.1, AP005203.1, AP005229.2, AP005242.3, AP005262.2, AP005264.1, AP005264.4, AP005271.1, AP005273.1, AP005328.1, AP005329.3, AP005432.1,
AP005432.2, AP005482.2, AP005482.3, AP005901.2, AP006219.1, AP006259.1, AP006287.2, AP006295.1, AP006333.1, AP006333.2, AP006545.1, AP006547.1, AP006565.1, AP006621.1, AP006621.4, AP006623.1, AP007216.1, AP1AR, AP1B1, AP1G1, AP1G2, AP1M1, AP1M2, AP1S1, AP1S2,
AP1S3, AP2A1, AP2A2, AP2B1, AP2M1, AP2S1, AP3B1, AP3B2, AP3D1, AP3M1, AP3M2, AP3S1, AP3S2, AP4B1, AP4B1-AS1, AP4E1, AP4M1, AP4S1, AP5B1, AP5M1, AP5S1, AP5Z1, APAF1, APBA1, APBA2,
APBA3, APBB1, APBB1IP, APBB2, APBB3, APC, APC2, APCDD1, APCDD1L, APCDD1L-DT, APEH, APELA, APEX1, APEX2, APH1A, APH1B, API5, APIP, APLF, APLN, APLNR, APLP1, APLP2, APMAP, APOA1,
APOA5, APOB, APOBEC2, APOBEC3A, APOBEC3B, APOBEC3B-AS1, APOBEC3C, APOBEC3D, APOBEC3F, APOBEC3G, APOBEC3H, APOBEC4, APOBR, APOC1, APOC1P1, APOC2, APOC3, APOD, APOE, APOF, APOH, APOL1, APOL2, APOL3, APOL4,
APOL6, APOLD1, APOLTP, APOM, APOO, APOOL, APP, APP-DT, APPBP2, APPL1, APPL2, APRG1, APRT, APTR, APTX, AQP1, AQP10, AQP11, AQP2, AQP3, AQP4, AQP4-AS1, AQP5, AQP5-AS1, AQP6,
AQP7, AQP8, AQR, AR, ARAF, ARAP1, ARAP1-AS2, ARAP2, ARAP2-AS1, ARAP3, ARB2A, ARC, ARCN1, AREG, AREL1, ARF1, ARF3, ARF4, ARF5, ARF6, ARFGAP1, ARFGAP2, ARFGAP3, ARFGEF1, ARFGEF1-DT,
ARFGEF2, ARFGEF3, ARFIP1, ARFIP2, ARFRP1, ARG1, ARG2, ARGLU1, ARHGAP1, ARHGAP10, ARHGAP11A, ARHGAP11B-DT, ARHGAP12, ARHGAP15, ARHGAP17, ARHGAP18, ARHGAP19, ARHGAP19-SLIT1, ARHGAP20, ARHGAP21, ARHGAP22, ARHGAP23, ARHGAP24, ARHGAP25, ARHGAP26,
ARHGAP27, ARHGAP27P1-BPTFP1-KPNA2P3, ARHGAP28, ARHGAP29, ARHGAP29-AS1, ARHGAP30, ARHGAP31, ARHGAP31-AS1, ARHGAP32, ARHGAP33, ARHGAP35, ARHGAP36, ARHGAP39, ARHGAP4, ARHGAP40, ARHGAP42, ARHGAP42-AS1, ARHGAP44, ARHGAP44-AS1, ARHGAP45, ARHGAP5, ARHGAP6, ARHGAP8, ARHGAP9, ARHGDIA,
ARHGDIB, ARHGDIG, ARHGEF1, ARHGEF10, ARHGEF10L, ARHGEF11, ARHGEF12, ARHGEF15, ARHGEF16, ARHGEF17, ARHGEF17-AS1, ARHGEF18, ARHGEF19, ARHGEF2, ARHGEF2-AS1, ARHGEF2-AS2, ARHGEF25, ARHGEF26, ARHGEF26-AS1, ARHGEF28, ARHGEF3, ARHGEF33, ARHGEF37, ARHGEF38, ARHGEF38-IT1,
ARHGEF39, ARHGEF4, ARHGEF4-AS1, ARHGEF40, ARHGEF5, ARHGEF6, ARHGEF7, ARHGEF7-AS2, ARHGEF9, ARID1A, ARID1B, ARID2, ARID3A, ARID3B, ARID3C, ARID4A, ARID4B, ARID5A, ARID5B, ARIH1, ARIH2, ARIH2OS, ARK2C, ARK2N, ARL1,
ARL10, ARL11, ARL13B, ARL14, ARL14EP, ARL14EPL, ARL14EPP1, ARL15, ARL16, ARL17A, ARL2, ARL2-SNX15, ARL2BP, ARL2BPP10, ARL2BPP6, ARL3, ARL4A, ARL4C, ARL4D, ARL5A, ARL5AP3, ARL5B, ARL5C, ARL6, ARL6IP1,
ARL6IP4, ARL6IP5, ARL6IP6, ARL8A, ARL8B, ARLN, ARLNC1, ARMC1, ARMC10, ARMC12, ARMC2, ARMC3, ARMC5, ARMC6, ARMC7, ARMC8, ARMC9, ARMCX1, ARMCX2, ARMCX3, ARMCX4, ARMCX5, ARMCX5-GPRASP2, ARMCX6, ARMH1,
ARMH2, ARMH3, ARMH4, ARNT, ARNT2, ARNT2-DT, ARPC1A, ARPC1B, ARPC1BP1, ARPC2, ARPC3, ARPC4, ARPC4-TTLL3, ARPC5, ARPC5L, ARPIN, ARPIN-AP3S2, ARPP19, ARPP21, ARPP21-AS1, ARRB1, ARRB2, ARRDC1, ARRDC1-AS1, ARRDC2,
ARRDC3, ARRDC3-AS1, ARRDC4, ARSA, ARSB, ARSD, ARSF, ARSG, ARSI, ARSJ, ARSK, ARSL, ART1, ART3, ART4, ART5, ARTN, ARV1, ARVCF, ARX, AS3MT, ASAH1, ASAH2B, ASAP1, ASAP2,
ASAP3, ASB1, ASB13, ASB14, ASB15, ASB15-AS1, ASB16, ASB16-AS1, ASB2, ASB4, ASB5, ASB6, ASB7, ASB8, ASB9, ASCC1, ASCC2, ASCC3, ASCL1, ASCL2, ASCL4, ASCL5, ASF1A, ASF1B, ASGR1,
ASGR2, ASH1L, ASH1L-AS1, ASH2L, ASIC1, ASIC2, ASIC3, ASIC4, ASIP, ASL, ASMER1, ASNS, ASNSD1, ASPA, ASPDH, ASPG, ASPH, ASPHD1, ASPHD2, ASPM, ASPN, ASPNAT, ASPSCR1, ASRGL1, ASS1,
ASS1P1, ASS1P3, ASTE1, ASTILCS, ASTL, ASTN1, ASTN2, ASTN2-AS1, ASXL1, ASXL2, ASXL3, ATAD1, ATAD2, ATAD2B, ATAD3A, ATAD3B, ATAD3C, ATAD5, ATAT1, ATCAY, ATE1, ATF1, ATF2, ATF3, ATF4,
ATF5, ATF6, ATF6-DT, ATF6B, ATF7, ATF7-NPFF, ATF7IP, ATF7IP2, ATG10, ATG101, ATG12, ATG13, ATG14, ATG16L1, ATG16L2, ATG2A, ATG2B, ATG3, ATG4A, ATG4B, ATG4C, ATG4D, ATG5, ATG7, ATG9A,
ATG9B, ATIC, ATL1, ATL2, ATL3, ATM, ATMIN, ATN1, ATOH1, ATOH8, ATOSA, ATOSB, ATOSBP1, ATOX1, ATP10A, ATP10A-DT, ATP10B, ATP10D, ATP11A, ATP11B, ATP11C, ATP12A, ATP13A1, ATP13A2, ATP13A3,
ATP13A4, ATP13A5, ATP1A1, ATP1A1-AS1, ATP1A3, ATP1A4, ATP1B1, ATP1B2, ATP1B3, ATP23, ATP2A1, ATP2A1-AS1, ATP2A2, ATP2A3, ATP2B1, ATP2B1-AS1, ATP2B2, ATP2B2-IT1, ATP2B3, ATP2B4, ATP2C1, ATP2C2, ATP4A, ATP5F1A, ATP5F1B,
ATP5F1C, ATP5F1D, ATP5F1E, ATP5IF1, ATP5MC1, ATP5MC2, ATP5MC3, ATP5ME, ATP5MF, ATP5MF-PTCD1, ATP5MFP1, ATP5MFP2, ATP5MFP7, ATP5MG, ATP5MGL, ATP5MGP3, ATP5MGP7, ATP5MJ, ATP5MK, ATP5PB, ATP5PD, ATP5PDP1, ATP5PDP3, ATP5PF, ATP5PO,
ATP6AP1, ATP6AP1-DT, ATP6AP2, ATP6V0A1, ATP6V0A2, ATP6V0A4, ATP6V0B, ATP6V0C, ATP6V0CP3, ATP6V0D1, ATP6V0D1-DT, ATP6V0D2, ATP6V0E1, ATP6V0E1P1, ATP6V0E2, ATP6V0E2-AS1, ATP6V1A, ATP6V1B1, ATP6V1B1-AS1, ATP6V1B2, ATP6V1C1, ATP6V1C2, ATP6V1D, ATP6V1E1, ATP6V1E2,
ATP6V1F, ATP6V1FP1, ATP6V1FP2, ATP6V1G1, ATP6V1G2, ATP6V1G2-DDX39B, ATP6V1G3, ATP6V1H, ATP7A, ATP7B, ATP8A1, ATP8A2, ATP8B1, ATP8B1-AS1, ATP8B2, ATP8B3, ATP8B4, ATP9A, ATP9B, ATPAF1, ATPAF2, ATPSCKMT, ATR, ATRAID, ATRN,
ATRNL1, ATRX, ATXN1, ATXN10, ATXN1L, ATXN2, ATXN2-AS, ATXN2L, ATXN3, ATXN7, ATXN7L1, ATXN7L2, ATXN7L3, ATXN7L3-AS1, ATXN7L3B, ATXN8OS, AUH, AUNIP, AUP1, AURKA, AURKAIP1, AURKB, AURKC, AUTS2, AVEN,
AVIL, AVL9, AVP, AVPI1, AVPR1A, AVPR1B, AVPR1B-DT, AVPR2, AWAT1, AWAT2, AXDND1, AXIN1, AXIN2, AXL, AZGP1, AZGP1P1, AZGP1P2, AZI2, AZIN1, AZIN2, AZU1, B2M, B3GALNT1, B3GALNT2, B3GALT2,
B3GALT4, B3GALT5, B3GALT5-AS1, B3GALT6, B3GALT9, B3GAT1, B3GAT1-DT, B3GAT2, B3GAT3, B3GLCT, B3GNT2, B3GNT3, B3GNT4, B3GNT5, B3GNT6, B3GNT7, B3GNT8, B3GNT9, B4GALNT1, B4GALNT2, B4GALNT3, B4GALNT4, B4GALT1, B4GALT1-AS1, B4GALT2

Factor: SMARCA4 (SWI/SNF related BAF chromatin remodeling complex subunit ATPase 4)
